LINC00469
Homo sapiens, Enrichr library lncHUB lncRNA Co-Expression

Set type: genes whose expression correlates most with the named gene across public RNA-seq samples
Resource: https://amp.pharm.mssm.edu/lnchub/

Genes (100):
ADA, ADIPOR2, APOBEC1, ARL9, ATOH1, ATP2A3, B3GNT6, B3GNT7, C12orf57, C16orf54, C2CD4A, C2CD4B, C4orf50, CALML3, CAPN9, CBFA2T3, CCDC174, CCDC60, CCDC80, CCL24, CCL25, CD1C, CD247, CD3D, CD7,
CD8B, CHRM4, CIB4, CIMIP2C, CLCA1, CLEC1A, COL16A1, CRACR2A, CREB3L1, DYRK4, FAM177B, FAM240C, FAM3D, FCGBP, FFAR2, FFAR4, FOXA2, FOXN1, FOXR1, GALNT8, GMDS, GMFG, GP1BB, GP9, GRAP2,
GRIP2, HEPACAM2, IL7R, INSL4, IZUMO1R, KIF19, LAT, LCK, LGALS4, LRRC66, LRRIQ4, MUC2, MZB1, NEURL1, NEURL2, NFATC3, NFKB1, NXPE2, PAX1, PITHD1, PLA2G10, PLTP, PPP2R3B, PRSS16, PSMB11,
PTCRA, PVRIG, REG4, REP15, SACK1E, SCNN1A, SDR16C5, SEPTIN1, SLC46A2, SMIM31, SMIM33, SPACA4, SPINK14, SPINK4, ST6GALNAC1, TBATA, TBC1D10C, TFF3, TMEM210, TMEM275, TMIGD2, TPSG1, UBASH3A, WDR25, ZAP70
